GO term: positive regulation of dendritic cell apoptotic process
Species: Macaca mulatta
Database: Gene Ontology annotations
Description: Any process that activates or increases the frequency, rate or extent of dendritic cell apoptotic process.
Identifier: GO:2000670
Parent terms: is a positive regulation of leukocyte apoptotic process; is a regulation of dendritic cell apoptotic process
Regulates: positively regulates dendritic cell apoptotic process
Aspect: biological process
Evidence codes: IEA electronic annotation

Genes annotated directly (1):
- RAPGEF2 (Rap guanine nucleotide exchange factor 2): involved in, IEA
